# structural constituent of chromatin (GO:0030527)

Organism: Mus musculus
Source: miEAA, GO Annotations indirect mature

microRNAs (38):
mmu-miR-466d-3p mmu-miR-1b-5p mmu-miR-466m-3p mmu-miR-466o-3p mmu-miR-374c-5p mmu-miR-122-5p mmu-miR-192-5p mmu-miR-297b-3p mmu-miR-466i-3p mmu-miR-466c-3p mmu-miR-5135 mmu-miR-466f-3p mmu-miR-466a-3p mmu-miR-590-3p mmu-let-7a-5p mmu-miR-429-3p mmu-miR-467f mmu-miR-200c-3p mmu-miR-215-5p mmu-miR-344e-3p mmu-miR-669f-3p mmu-miR-466e-3p mmu-miR-466p-3p mmu-miR-466q mmu-miR-362-3p
mmu-miR-1839-3p mmu-miR-369-3p mmu-miR-329-3p mmu-miR-3082-5p mmu-miR-344d-3p mmu-miR-139-5p mmu-miR-466b-3p mmu-miR-200b-3p mmu-miR-410-3p mmu-miR-467g mmu-miR-466l-3p mmu-miR-665-3p mmu-miR-374b-5p
